# prephenate dehydrogenase (NAD+) activity

Organism: Aspergillus nidulans FGSC A4
Source: Gene Ontology annotations
Aspect: molecular function
Evidence codes: IBA biological aspect of ancestor; IEA electronic annotation

Catalysis of the reaction: NAD+ + prephenate = (4-hydroxyphenyl)pyruvate + CO2 + NADH.

Genes annotated directly (1):
- ANIA_05959 (prephenate dehydrogenase (NADP(+))): enables, IBA; IEA

Identifier: GO:0008977
Parent terms: is a oxidoreductase activity, acting on the CH-CH group of donors, NAD or NADP as acceptor
